PURB (purine rich element binding protein B)
Homo sapiens, ChEA3 tissue library, prostate

Content: genes co-expressed with the factor in samples of this tissue

Co-expressed genes (300):
LARP4, DHX36, ZNF800, CNOT6, DCP2, MTX3, PANK3, SYNCRIP, PIK3CB, UBXN2B, ZNF770, CBX5, IREB2, IPO7, LRRC58, GSK3B, YWHAG, YTHDC2, SEC24A, GTF2A1, JADE3, NUS1, NUFIP2, ZDHHC20, G3BP2,
PPP3CA, CDK14, IPO8, ACAP2, SLAIN2, UBE2K, CCDC117, TSLIG3B, ZNF148, ZNF107, CCNT1, SUZ12, ZBTB33, RMI1, CNOT7, KLHDC10, ARPP19, DDX3X, CFAP97, SLC25A40, CAAP1, SELENOI, RC3H2, SP4, C6orf120,
FKTN, PIK3R4, ZNF138, RABL3, DNAJC13, SMAD5, FYTTD1, DHFR, CARNMT1, VPS37A, DDX6, G3BP1, FAM199X, HBS1L, MAPK1, CS, GMPS, GTPBP10, BPNT2, MOB1B, MAK16, SUV39H2, SSR1, PLAA, AGGF1,
CAPRIN1, KLHL9, PHTF2, HAUS6, TMED7, MFN1, MIER3, HSPD1, SLC7A1, UBQLN1, CD164, RB1, UHMK1, MBTPS2, QSER1, SMC1A, ASCC3, PTGES3, API5, SMIM13, NAP1L1, MMGT1, LARP1, ATP13A3, KIF2A,
NCR3LG1, TBL1XR1, FAM120A, AHCTF1, HLTF, EXOC5, JPH1, DLD, EIF1AX, FAM8A1, UBE3C, CYP51A1, NUP160, ELOVL7, NSD1, ELOVL5, NUP50, RNF38, TMEM33, CCNG1, VKORC1L1, THAP5, ZNF92, GXYLT1, FIGNL1,
RPAP3, DTWD2, RIMOC1, KPNA1, KCTD20, DDX21, HEATR1, ZBTB6, MED1, MBLAC2, KDM1B, SERBP1, TCP1, PRR14L, XPOT, TFRC, HSPH1, PRRC1, PPAT, PRKDC, XPO4, CHAMP1, RAD17, USP46, CHPT1,
NKRF, XPO7, SEC23IP, TRIM23, PACSIN1, E2F3, SLC35B4, ELMOD2, TMEM168, ZNF595, CUL5, TMED8, CELF1, FAR1, ZNG1E, EIF4B, C5orf24, KIF5B, RCN2, EHF, KLHL11, PIGW, CSNK1G3, CILK1, PABPC1,
ARHGAP19, CBX3, FBXO45, ZBTB41, REST, ZBTB24, PDS5B, SMU1, ZNF510, WASF3, STXBP5L, PRKACB, DLAT, WWP1, ZNF678, EIF2A, ATL3, LMNB1, OSBP, SPCS3, ZBED4, BLTP3B, SMG7, RNF6, MRPL3,
LIN7A, PAK2, UBXN7, MMUT, IPO11, STYX, SCML1, VPS13A, OPA1, SFXN1, UBL3, WDR36, RCHY1, CHIC1, PGGT1B, CAND1, UTP15, ZNF260, ANKIB1, MKLN1, RHOT1, ATP7A, DCUN1D1, AP1G1, DCLRE1A,
TMEM184C, NOLC1, LIMCH1, LEO1, CPSF2, CYCS, LIN54, HOOK1, UBE2V2, SETD7, C2orf69, RBAK, ALG10B, SMNDC1, SCML2, MIS12, KLHL28, AADAT, RLIM, IBTK, COPS2, NUDT16L2P, RMND5A, ADNP, FXR1,
HOMER1, SYNJ1, HNRNPA1, NAF1, EIF3J, AMMECR1, IFT56, MATR3, CDC50A, UBE4A, MARS2, TOPBP1, AKAP11, ZNF41, ARFIP1, DBT, IKZF5, OSTCP1, MME, NT5DC1, GSR, CCT6A, ZDHHC23, CUL4A, ZHX1,
NAA50, LYSMD3, RP11-598P20.3, ALDH6A1, SRSF1, ZC3HAV1, USP14, PPP6C, EDA, AGPAT5, UBE3A, ARB2A, NECAP1, PDX1, EIF4G2, PPP1R15B, GSPT1, MFAP3, CMTM4, NETO1, CCDC47, GPAM, SMIM15, HDAC2, KIAA1586
